Gene set: cellular metal ion homeostasis
Species: Homo sapiens
Database: Harmonizome dataset GO Biological Process Annotations 2015
Description: Any process involved in the maintenance of an internal steady state of metal ions at the level of a cell. (Gene Ontology, GO_0006875)
Link: http://amigo.geneontology.org/amigo/term/GO:0006875
Set type: biological process

Genes (371):
ABCB6, ABCB7, ABCG2, ABL1, ABL2, ACO1, ADCYAP1, ADM, ADRA1A, AGT, AGTR1, AGTR2, ALAS2, ANK2, ANXA7, APLP2, APOE, APP, ARF1, ATOX1, ATP13A4, ATP1A1, ATP1A2, ATP1A3, ATP1B1,
ATP1B2, ATP1B3, ATP2A1, ATP2A2, ATP2B2, ATP2B4, ATP2C1, ATP6AP1, ATP6V0A1, ATP6V0A2, ATP6V0A4, ATP6V0B, ATP6V0C, ATP6V0D1, ATP6V0D2, ATP6V0E1, ATP6V0E2, ATP6V1A, ATP6V1B1, ATP6V1B2, ATP6V1C1, ATP6V1C2, ATP6V1D, ATP6V1E1, ATP6V1E2,
ATP6V1F, ATP6V1G1, ATP6V1G2, ATP6V1G3, ATP6V1H, ATP7A, ATP7B, AVP, AVPR1A, AVPR1B, BAK1, BAX, BCAP31, BCL2, BDKRB1, BDKRB2, BMP6, C1QTNF1, C3AR1, C5, C5AR1, C7, CACNA1A, CACNA1C, CACNA1F,
CACNB4, CALB1, CALB2, CALCA, CALCB, CALR, CAMK2D, CASR, CAV1, CAV3, CCDC22, CCKAR, CCKBR, CCL1, CCL11, CCL13, CCL14, CCL15, CCL19, CCL2, CCL21, CCL23, CCL28, CCL3, CCL5,
CCL7, CCL8, CCR1, CCR10, CCR2, CCR3, CCR4, CCR5, CCR6, CCR7, CCR8, CCR9, CD24, CD38, CD40, CD52, CD55, CDH23, CHERP, CHRM2, CHRNA10, CHRNA9, CLDN16, CLN3, CNGB1,
CP, CRHR1, CSRP3, CUL5, CXCL12, CXCL13, CXCR2, CXCR3, CXCR4, CYBRD1, CYSLTR1, DDIT3, DISC1, DLG4, DMPK, DRD1, DRD2, DRD3, DRD4, DRD5, EDN1, EDN2, EDN3, EDNRA, EDNRB,
ELANE, EPHX2, ERFE, ERO1A, ESR1, F2, F2R, F2RL1, FGF2, FIS1, FKBP1A, FKBP1B, FLVCR1, FTH1, FTHL17, FTL, FTMT, FXN, FXYD1, GALR1, GALR2, GCK, GCM2, GDF2, GHRL,
GIPR, GJA1, GLP1R, GNA13, GNA15, GNAT2, GNB1, GNG3, GPER1, GPR12, GPR3, GPR6, GRIK2, GRIN1, GRINA, GRM1, GTF2I, HAMP, HCRT, HEPH, HERPUD1, HEXB, HFE, HIF1A, HMOX1,
HMOX2, HPX, HRC, HRH3, HRH4, HTR2A, HTR2B, HTR2C, IBTK, IL2, IMMT, INPP4B, IREB2, ITGB1, ITPR1, ITPR3, JAK2, JPH1, JPH2, JPH3, JPH4, KCNA5, KCNJ2, KCNK3, KCNMA1,
KEL, KNG1, LCK, LCN2, LPAR1, LPAR2, LPAR3, LRP6, LTF, MCHR1, MCOLN1, MCU, MCUB, MCUR1, MELTF, MICU1, MICU2, MT1X, MT2A, MT3, MT4, MYC, NDFIP1, NEDD4L, NMB,
NMUR2, NOL3, NPFF, NPTN, NPY2R, NUBP1, OPRL1, OXT, OXTR, P2RX7, P2RY1, P2RY4, PDE6A, PDE6B, PDGFRA, PIK3CB, PIK3CG, PKD1, PKD2, PKHD1, PLA2G6, PLCE1, PLCG2, PLN, PML,
PRKACA, PRKCA, PRKCB, PRKCE, PRNP, PROK2, PSEN1, PSEN2, PTGER3, PTH, PTH1R, PTK2B, PTPRC, PVALB, RAP1GDS1, RGN, RIC3, RMDN3, RXFP3, RYR1, RYR2, RYR3, S1PR1, S1PR3, S1PR4,
SAA1, SCARA5, SCO1, SCO2, SLC11A1, SLC11A2, SLC22A17, SLC24A2, SLC24A4, SLC25A27, SLC30A1, SLC30A5, SLC30A8, SLC31A1, SLC31A2, SLC35G1, SLC39A13, SLC39A14, SLC39A4, SLC39A6, SLC40A1, SLC46A1, SLC8A1, SLC8A3, SLC8B1,
SLC9A1, SMDT1, SOD1, STC1, STC2, STEAP3, STIM2, STOML2, SV2A, SYPL2, TAC1, TACR1, TBXA2R, TCIRG1, TESMIN, TF, TFR2, TFRC, TGFB1, TGM2, TMBIM6, TMEM165, TMEM64, TMPRSS3, TNNI3,
TPCN2, TPT1, TRDN, TRPC1, TRPC4, TRPC5, TRPC6, TRPC7, TRPM1, TRPM7, TRPM8, TRPV4, TRPV5, UTS2, UTS2R, VAPB, VDR, WFS1, XCL1, XCR1, XK
